# GOBP_CEREBELLAR_CORTEX_FORMATION

Organism: Mus musculus
Source: MSigDB 2026.2.Mm, GO biological process

cerebellar cortex formation

Members (36):
- Kndc1 (kinase non-catalytic C-lobe domain (KIND) containing 1)
- Gba1 (glucosylceramidase beta 1)
- Lhx5 (LIM homeobox protein 5)
- Prox1 (prospero homeobox 1)
- Ptpn11 (protein tyrosine phosphatase, non-receptor type 11)
- Cacna1a (calcium channel, voltage-dependent, P/Q type, alpha 1A subunit)
- Herc1 (HECT and RLD domain containing E3 ubiquitin protein ligase family member 1)
- Dll1 (delta like canonical Notch ligand 1)
- Skor2 (SKI family transcriptional corepressor 2)
- Whrn (whirlin)
- Ulk1 (unc-51 like kinase 1)
- Foxp2 (forkhead box P2)
- Map2k1 (mitogen-activated protein kinase kinase 1)
- Atxn2 (ataxin 2)
- Agtpbp1 (ATP/GTP binding protein 1)
- Cdk5 (cyclin dependent kinase 5)
- Wnt7a (WNT family member 7A)
- Nfix (nuclear factor I/X)
- Cbln1 (cerebellin 1 precursor protein)
- Ldb1 (LIM domain binding 1)
- Atp2b2 (ATPase, Ca++ transporting, plasma membrane 2)
- Faim2 (Fas apoptotic inhibitory molecule 2)
- Ophn1 (oligophrenin 1)
- Ttll1 (tubulin tyrosine ligase-like 1)
- Ccdc134 (coiled-coil domain containing 134)
- Cend1 (cell cycle exit and neuronal differentiation 1)
- Nrxn1 (neurexin I)
- Ttc21b (tetratricopeptide repeat domain 21B)
- Nav2 (neuron navigator 2)
- Rora (RAR-related orphan receptor alpha)
- Psap (prosaposin)
- Lhx1 (LIM homeobox protein 1)
- Igsf3 (immunoglobulin superfamily, member 3)
- Slc25a46 (solute carrier family 25, member 46)
- Grid2 (glutamate receptor, ionotropic, delta 2)
- Atp7a (ATPase, copper transporting, alpha polypeptide)

Exact source: GO:0021697
